microRNA set: pyrimidine nucleotide-sugar transmembrane transport (GO:0090481)
Species: Homo sapiens
Database: miEAA, GO Annotations indirect mature

microRNAs (13):
- hsa-miR-130b-3p
- hsa-miR-141-3p
- hsa-miR-19b-3p
- hsa-miR-200a-3p
- hsa-miR-3529-3p
- hsa-miR-548ae-3p
- hsa-miR-548ah-3p
- hsa-miR-548aj-3p
- hsa-miR-548am-3p
- hsa-miR-548aq-3p
- hsa-miR-548j-3p
- hsa-miR-548x-3p
- hsa-miR-744-5p
